positive regulation of cell proliferation involved in kidney development
Rattus norvegicus, Gene Ontology annotations

Any process that activates or increases the frequency, rate or extent of cell proliferation involved in kidney development.

Identifier: GO:1901724
Synonyms: up regulation of cell proliferation involved in kidney development; up-regulation of cell proliferation involved in kidney development; upregulation of cell proliferation involved in kidney development
Parent terms: is a positive regulation of cell population proliferation
Regulates: positively regulates cell proliferation involved in kidney development
Child terms with annotated genes: positive regulation of glomerular mesangial cell proliferation (9); positive regulation of metanephric cap mesenchymal cell proliferation (1)
Aspect: biological process
Evidence codes: ISO sequence orthology

Genes annotated directly (1):
- Lin28a (lin-28 RNA binding posttranscriptional regulator A): involved in, ISO

Further genes annotated to more specific terms (10):
- C3 (complement C3)
- C3ar1 (complement C3a receptor 1)
- Cflar (CASP8 and FADD-like apoptosis regulator)
- Egr1 (early growth response 1)
- Il6r (interleukin 6 receptor)
- Itgb3 (integrin subunit beta 3)
- Myc (MYC proto-oncogene, bHLH transcription factor)
- Pdgfb (platelet derived growth factor subunit B)
- Pdgfd (platelet derived growth factor D)
- Serpinb7 (serpin family B member 7)
